Glypican-3 pathway
Homo sapiens, Enrichr library BioPlanet 2019

Set type: genes taking part in a curated pathway
Resource: https://tripod.nih.gov/bioplanet/

Genes (11):
- GPC1 (glypican 1)
- SHH (sonic hedgehog signaling molecule)
- PTCH1 (patched 1)
- GPC2 (glypican 2)
- MDK (midkine)
- GPC3 (glypican 3)
- MAPK9 (mitogen-activated protein kinase 9)
- FURIN (furin, paired basic amino acid cleaving enzyme)
- FGF7 (fibroblast growth factor 7)
- BMP4 (bone morphogenetic protein 4)
- MAPK8 (mitogen-activated protein kinase 8)
